Compound: carubicin
Species: Homo sapiens
Database: Probes & Drugs

Targets (6):
- BLM (BLM RecQ like helicase): biochemical pActivity 4.5
- HTT (huntingtin): biochemical pActivity 6.0
- KMT2A (lysine methyltransferase 2A): biochemical pActivity 5.25
- MEN1 (menin 1): biochemical pActivity 5.25
- RORC (RAR related orphan receptor C): biochemical pActivity 4.95
- THRB (thyroid hormone receptor beta): biochemical pActivity 4.47
